Set: overnutrition
Species: Homo sapiens
Database: Harmonizome dataset DISEASES Text-mining Gene-Disease Association Evidence Scores
Description: Updated outdated UMLS CUI. (Human Disease Ontology, DOID_654)
Set type: disease
Association: gene-disease associations from automated text-mining of biomedical literature
Measurement: association by text-mining

Genes (375):
LEP MC4R INS GHRL LEPR SIM1 FTO AGRP PYY TBC1D1 MC3R CRP PPARG PTH GIP SH2B1 RETN PCSK1 UCP1 ADRB3 POMC NEGR1 IGF1 TBC1D14 INSIG2
IRS1 INSR AQP7 MRAP2 NPY ALB TRPV5 PPY UCP2 HSD11B1 SHBG OSBPL11 KL SREBF1 GCG SLC27A4 LIPE FGF23 IL6 TTR SIRT1 CCK LPL SOCS3 APMAP
ALPP ALPG ALPL SEC16B KCTD15 GGT6 UCP3 KDM5D TNF GIPR NAMPT FABP2 FASN PLIN5 HCRT MCHR2 GNPDA2 IRS2 TULP2 JCAD GCK GOT2 NPS STAT3 LIPF
MTCH2 PFKFB3 APOB RBP4 TRPV6 SYTL4 BDNF FTL FTH1 TNFRSF12A SERPINE1 GAST ADIPOR2 ACSM3 IGLV3-21 CD79B NTS FABP4 CTNNBL1 KISS1 DHTKD1 PRLHR PLIN1 GGT1 SLC16A1
FAAH COX6B1 PPARA COG2 BBS4 ENPP1 CCL2 PLG SLC2A2 ITLN1 RPL22 ACACB LYPLAL1 AHSG PACS1 IKBKB BRD2 MGAM CYP27B1 PLOD1 GNAS IGFBP3 MLXIP GOT1 ARL6
ARNT2 DSE GLS2 APOA1 IL18 MTPAP BBS1 VDR PPARD CTNNA1 PNPLA3 GHRH GLP1R SPP1 SCD OR10T2 SEC24B FABP5 AKT1 NAPEPLD PNPLA2 RARRES2 MLN PDHA2 PROKR1
LCT HOPX CDCA8 CYB5R2 FNDC5 ANGPTL4 IGFBP1 PNMA1 CRTC1 ETV5 RPGRIP1L STEAP4 NTRK2 DNAH8 BSX GGTLC1 GLP2R NTF4 NR3C1 DOCK5 SDS GGT2P SIRT3 MTOR PPARGC1A
FAM120A PTPN1 SP6 STXBP3 FHL1 BGLAP GHR GPAM MC2R CRH GGT5 CD36 NPY2R NMUR2 GANAB SPON2 GLYAT SDF4 CASS4 PCTP ARL13B DERA SULT2A1 CNR1 GGT7
CPT1A TMEM18 GPS2 GLUD1 TBC1D4 ATP12A ATP4A CHD8 DGKZ ADIPOR1 ALMS1 GPS1 ZNF423 APOC3 ZNF148 SST ADIPOQ EXOSC4 CBLIF PRLH ERH MAF NHS IAPP IRS4
TF PTER PRAMEF12 OSBP REN RAB11A P2RY12 MC5R DLK1 NPC1 KIF1B POLI NPPB RTN1 ACP5 HOXB5 FOXJ2 AKTIP JUN LSM1 NOCT ENSA GATA4 ITGAD SLC2A5
CYP24A1 YWHAG HADH PRKCH GPIHBP1 CTSS SLC2A4 IL33 PER1 PLAT MT1E TNFRSF1A SDC3 GNRH1 STC2 NRG1 CCKAR SERPINC1 IGF2 NRXN3 GAD2 ADRA2B F2 ASCL1 CNTFR
SCARB1 CD40LG DDOST SLC25A1 MLXIPL XBP1 TRAPPC9 PDP1 PFKM BBS12 NR1H2 FGF21 JAK2 PLIN3 ITGAM PRRC2A BBS10 SPARC LRRC38 NEIL1 STEAP1 MIR130B PIK3R2 CALB1 RARG
IL17C DCT SET CLCN7 IGFBP4 NRIP1 DBI GANC HADHA FAIM2 RBP1 CHMP2A UBA1 APOA2 CYP4B1 RFX5 NNAT TDO2 CILK1 MCHR1 SLC43A2 AQP9 DPP4 PDLIM1 RARS1
STC1 MT1A CUBN TMEM245 TFAP2B OLFM4 DMRTA1 CALCA ADCY3 ADRB2 SLC27A1 KCNJ10 OR10K2 ACSL1 PNLIP GLB1 GSR SNAP25 MGP BMP2 PEX10 CLEC2A ATP11A SALL4 EFS
HMGB1 PHEX HAND2 MDH2 MDH1 LRP2 PTHLH HK1 IL11 CYP26B1 CSN1S1 ETS1 OAT SOX9 GAA TAT IVL BMP4 GJB2 CA2 COL1A1 PKLR RARA RUNX2 ODC1
